TP53 (tumor protein p53)
Homo sapiens, ChEA3 tissue library, prostate

Content: genes co-expressed with the factor in samples of this tissue

Co-expressed genes (300):
RPA1, ALDH1B1, NEIL2, MIEF1, SHMT1, SFXN1, WRAP53, DDX28, ALDH18A1, GPI, RMI1, SGTA, GLE1, EEF2, DUSP9, PRDM12, MPP2, POLRMTP1, HNRNPL, TTLL12, DOLPP1, ALOX15, AP1S1, RPL7A, PIGW,
MRPL45, MTCH2, ZNF232, YWHAE, GOT1, SLC7A1, SPG21, POLE3, RCC1, HDHD5, ALKBH5, TAFA4, PRPS1, SEPHS1, POLD2, NIPSNAP1, UQCRFS1, EIF4A1, AHCY, ERAL1, PODXL2, C1QBP, PYCR1, MRPS27, MRPL37,
PNPO, RPL22L1, SF3A1, GLS2, CCDC117, ELAVL1, MAGEA6, ME1, RAB5C, ATP5F1B, MESP2, SMIM45, DOLK, JPT1, PRKACB, MAGEA2, HASPIN, RTL6, MDH2, NT5C3B, NUDT19, EARS2, ZNF511, MRPL49, LHX2,
ECHS1, HMBS, SLC25A11, ATP5MF-PTCD1, EPOP, STXBP5L, WNT10B, FAM81A, SHMT2, TUBB8B, PPP6C, ENTR1, HNRNPF, RP5-1028K7.3, GSR, STK32C, ETV2, FRAT2, PTGES3L-AARSD1, CMBL, ZP3, MRM3, XPOT, MRPS18B, USP2,
COASY, TMEM250, PIERCE1, MAGEA3, ADCK2, PCCB, PGAM1, PDXP, SLC39A3, YWHAG, EIF3D, RAD23B, TMX2, RDM1, ASNSP1, RPL4, EEF1A2, AIMP2, IFNL3P1, EIF3K, ARHGEF26, SURF4, COX5A, NLRX1, KARS1,
SHBG, DLST, MLX, ARHGAP19, JPT2, ACAD9, AIF1L, WDR5, SMG8, RCC1L, MRPS2, SENP3, SLC25A15, CCNE1, DLAT, SURF1, CLUH, DLL3, STOML2, RFC3, EIF4H, MCM2, RMDN3, PSMD3, CCNB1,
PLK1, GOT2, ARPIN-AP3S2, P3H4, HPS6, FOXM1, COX10, ATIC, TRAP1, PTGES2, CCNB2, TMEM106C, HIRA, FANCG, MPDU1, SIGMAR1, HAUS6P3, PHGDH, TUBG1, TOMM22, TRUB1, NLRP2, NUP88, FOXRED1, YIF1B,
SLC25A10, MMP15, GHITM, QSOX2, LONP1, PNMA6A, AIFM1, ZNF890P, NCAPD2, PES1, SACK1D, GRK1, CS, CNOT7, MCAT, GINS1, RUVBL1, SLC25A5, TMEM97, MYBL2, RP11-564D11.3, PEX5, FAM86JP, MAGEA12, ETFA,
INTS14, MRPL4, YARS1, NOLC1, GPAM, AFG3L2, BLMH, ATXN10, DHFR, PTPA, TOR2A, TAF5, CHTF8, PSME3, POLDIP2, GID8, NELFCD, SMKR1, TLE6, RPP25L, SDHAF1, KLRG2, EIF3B, GEMIN4, FAM174C,
GRIN2C, CDK5R1, PFKM, FADS2, PSMC4, ACOT2, TGIF2-RAB5IF, RPS2P5, ACLY, NETO2, GAMT, CDK4, PPIA, ASB13, SEPTIN3, MID1IP1, GTF2A1, EEF1G, AOC2, TSR1, FXN, RP11-61N20.3, NFS1, F12, APEX2,
CSAG4, PRPF19, PTGES3, NPM3, MRPL17, ELAC2, RP11-651P23.4, MRPS12, GAL, AARS1, E2F3, RP11-101E3.5, VARS1, RNF167, CDIP1, PRDX3, HSD17B1P1, PSPH, HTR3A, FAM86B2, COPS3, HINT2, NDUFS3, CCAR2, KLHDC3,
ELL3, SMARCD2, DNAJA3, KCTD5, RP11-500M8.7, PSAT1, NXF2B, CSAG1, MARS2, ZSWIM3, MTA2, GALR2, HSP90AB1, DPM2, GCSHP5, DNMT3B, TIMELESS, ABHD8, FXR2, POLDIP3, ABCC6P2, PRDX2, VDAC1, CYREN, LMNB1
